Organism: Rattus norvegicus
Source: Reactome, Enrichment Map gene sets
Note: members projected from human orthologs

Genes (16):
- Fgf1 (fibroblast growth factor 1)
- Fgf10 (fibroblast growth factor 10)
- Fgf17 (fibroblast growth factor 17)
- Fgf2 (fibroblast growth factor 2)
- Fgf20 (fibroblast growth factor 20)
- Fgf22 (fibroblast growth factor 22)
- Fgf23 (fibroblast growth factor 23)
- Fgf3 (fibroblast growth factor 3)
- Fgf4 (fibroblast growth factor 4)
- Fgf5 (fibroblast growth factor 5)
- Fgf6 (fibroblast growth factor 6)
- Fgf8 (fibroblast growth factor 8)
- Fgf9 (fibroblast growth factor 9)
- Fgfr1 (Fibroblast growth factor receptor 1)
- Kl (Klotho)
- Plcg1 (phospholipase C, gamma 1)

Pathway: Phospholipase C-mediated cascade: FGFR1
Identifier: R-RNO-5654219.1
